negative regulation of translation (GO:0017148)
Caenorhabditis elegans, WormEnrichr library GO Biological Process GeneRIF Predicted zscore

Set type: genes predicted for the term from their co-expression with genes already linked to it

Genes (200):
abts-3, acy-2, aex-3, akap-1, amt-3, apt-9, arcp-1, B0198.3, bris-1, bug-1, C03H5.6, C24A8.6, cab-1, camt-1, cdh-1, cdka-1, cest-19, cfi-1, cha-1, che-12, che-3, ckr-2, cla-1, clh-2, cpna-5,
daf-19, daf-2, daf-4, daf-5, dgk-1, dgk-3, dgk-5, DH11.5, dip-2, dkf-2, dmsr-8, dop-2, dop-5, dyn-1, eat-6, egl-10, egl-2, egl-4, egl-8, exc-7, exp-2, F10E7.9, F21D12.3, F28C1.3, F28E10.1,
F32B5.7, F54G2.1, F57C7.4, fmil-1, frm-8, frpr-19, gar-2, gbb-1, gbb-2, gfrl-1, glc-3, gpa-7, gpb-1, gpcp-1, gpr-158, grk-1, grk-2, H10E21.5, H11E01.3, hda-4, hif-1, ida-1, ilcr-1, jac-1, jip-1,
jnk-1, K05F1.6, K09F5.6, K10C3.4, kcnl-1, kcnl-3, kin-1, klp-4, kvs-3, lad-2, lev-10, lgc-39, lgc-56, lin-14, lin-59, lst-6, M02E1.1, madd-4, magi-1, mapk-15, marc-5, mca-3, mfsd-6, mgl-2, mgl-3,
mig-38, miz-1, mnk-1, mpz-1, nca-2, ncx-4, nep-11, nhl-2, nhr-6, nhr-88, nlr-1, nrsn-1, nrx-1, olrn-1, osm-1, pac-1, par-1, pde-1, pde-3, pde-4, pdfr-1, pghm-1, phkb-1, pitp-1, pkc-1,
plc-1, pll-1, plx-1, plx-2, prhg-1, ptl-1, ptp-1, ptp-3, qui-1, R04E5.8, rabx-5, rbc-1, rbf-1, rgs-6, rimb-1, rpi-2, rpm-1, scd-2, seb-3, sipa-1, skn-1, sma-9, syd-1, syg-1, T04C9.1,
T28B11.1, T28D6.5, tax-6, tbc-8, tmem-132, toe-4, tol-1, tom-1, tpa-1, trk-1, trp-2, tub-2, twk-2, tyra-3, unc-10, unc-103, unc-104, unc-11, unc-13, unc-14, unc-16, unc-18, unc-2, unc-26, unc-33,
unc-34, unc-41, unc-44, unc-51, unc-53, unc-7, unc-73, unc-77, unc-79, unc-80, unc-9, vab-1, vps-50, W03G11.4, wdfy-3, xbx-5, Y106G6G.2, Y43F8C.3, Y50D7A.8, Y54G2A.26, Y73F8A.5, ZC443.4, zfh-2, zfp-1, zoo-1
